MP_DISTENDED_ABDOMEN
Mus musculus, MSigDB 2026.2.Mm, Mammalian Phenotype Ontology

abdomen appears curved outward or swollen

Exact source: MP:0001270

Members (65):
Prdm16, Dlg1, Lpin1, Hoxa3, Nphp3, Cftr, Otx1, Pkd2, Bnc2, Sox9, Bicc1, Cys1, Gad1, Tcof1, Smad3, Foxd1, Itpkb, Relb, Pkd1, Dlx2, Dsg3, Lgr5, Foxp3, Tlx2, Sim2,
Celsr3, Prrx1, Glg1, Plvap, Scarb2, Cdkn1c, Chrna3, Fes, Pax9, Stk11, Ret, Rfx6, Slc35d1, Fam20c, Naglu, Gpc3, Creb3l2, Npr2, Fezf1, Arl3, Zeb1, Epha1, Isl2, Kit, Aqp2,
Col2a1, Acan, Sox18, Foxf2, Trp63, Dlx5, Fech, Hoxa2, Zfand2b, Nmnat2, Agpat2, Hoxa5, Mcoln1, Aebp2, Lmna
